Organism: Homo sapiens
Source: Alliance of Genome Resources disease annotations
Evidence codes: IEA electronic annotation

Associated genes (4):
- GGT2P (gamma-glutamyltransferase 2, pseudogene): marker via orthology, IEA based on Ggt1 (Rno)
- EPHX1 (epoxide hydrolase 1): marker via orthology, IEA based on Ephx1 (Rno)
- GGT3P (gamma-glutamyltransferase 3 pseudogene): marker via orthology, IEA based on Ggt1 (Rno)
- GGT1 (gamma-glutamyltransferase 1): marker via orthology, IEA based on Ggt1 (Rno)

Disease: aflatoxins-related hepatocellular carcinoma
A hepatocellular carcinoma that develops following exposure to aflatoxin.
Identifier: DOID:5022
Parent terms: is a hepatocellular carcinoma
